Organism: Rattus norvegicus
Source: Alliance of Genome Resources disease annotations
Evidence codes: IEA electronic annotation

Associated genes (1):
- Trpm6 (transient receptor potential cation channel, subfamily M, member 6): implicated via orthology, IEA based on TRPM6 (Hsa)

Disease: intestinal hypomagnesemia 1
A hypomagnesemia characterized by very low serum magnesium levels due to defects in intestinal absorption and kidney excretion and secondary hypocalcemia that has material basis in homozygous or compound heterozygous mutations in the TRPM6 gene on chromosome 9q21.
Identifier: DOID:0060883
Synonyms: HOMG1; HSH; hypomagnesemia caused by selective magnesium malabsorption; hypomagnesemia intestinal type 1; hypomagnesemia with secondary hypocalcemia; hypomagnesemic tetany
Parent terms: is a primary hypomagnesemia; is a Hypocalcemia
